Set: MP:0001073 abnormal glossopharyngeal nerve morphology
Species: Mus musculus
Database: Enrichr library MGI Mammalian Phenotype 2017
Set type: genes associated with a phenotype

Genes (12):
- Arhgap35 (Rho GTPase activating protein 35)
- Egr2 (early growth response 2)
- Erbb4 (erb-b2 receptor tyrosine kinase 4)
- Fbln1 (fibulin 1)
- Hoxa1 (homeobox A1)
- Hoxa2 (homeobox A2)
- Hoxa3 (homeobox A3)
- Hoxb (homeobox B cluster)
- Tbx1 (T-box 1)
- Lmx1a (LIM homeobox transcription factor 1 alpha)
- Nrg1 (neuregulin 1)
- Plxna4 (plexin A4)
